mmu-miR-207 (microRNA 207)
Mus musculus, RegNetwork

Targets (360):
1700037C18Rik, 1700067K01Rik, 4631405J19Rik, Abca2, Abcg4, Accsl, Adcyap1r1, Adgrl1, Adra2c, Agap1, Agap3, Akna, Aldob, Als2, Amigo1, Amotl1, Ank2, Ankrd24, Ankrd26, Ap2a1, Apbb1, Api5, Arfgap2, Arhgef10l, Arhgef9,
Arpc1b, Arpp21, Arrb2, Arrdc2, Arx, Atmin, B3galnt2, Barhl2, Basp1, Baz1b, BC003266, BC055111, BC057079, Bcl2l2, Brpf1, Btbd3, C77370, Ca3, Cachd1, Cacna1e, Cadm4, Calb2, Calr, Camk1d, Camk2a,
Camk2n1, Ccl4, Ccny, Cd207, Cd247, Cd320, Cdh20, Cdv3, Celf4, Cenpb, Chd4, Chmp7, Chrd, Chst2, Cimip3, Clasp2, Clcn3, Cldn7, Clec1a, Clec5a, Clta, Cnih4, Cntn2, Cplx2, Crb3,
Crispld2, Cxcl12, Cyth1, Dbc1, Dbndd2, Ddah2, Ddx19b, Defb43, Depdc5, Derl1, Dnajb11, Dnajc7, Dpp10, Drp2, Dtwd1, Dyrk1b, Ebna1bp2, Eea1, Efna1, Efnb2, Eif4e2, Eif4e3, Elavl3, Elfn1, Elp3,
Epb41l1, Epc1, Erc2, Etf1, Etl4, Etnk1, Etv3, Fam168a, Fbxo45, Fbxw11, Ffar2, Fkbp4, Fmn1, Fosb, Fosl2, Frs3, Fxr1, G3bp2, Gabpb2, Gabrb3, Gadd45gip1, Garem1, Gcn1, Gdf11, Gdnf,
Gigyf1, Gpc6, Grin2b, Gripap1, Grm1, Grm4, Gsg1l, Gtpbp2, Gxylt1, Has3, Hbegf, Hes7, Hipk2, Hivep2, Hmga2, Hmx3, Hnrnpa1, Hoxd3, Hp1bp3, Hspa1l, Htr7, Ier2, Ift122, Igf1, Igfbp5,
Il13, Il5, Insrr, Ipcef1, Iqsec2, Irf2, Itga5, Itga7, Itgav, Jdp2, Kat6a, Kcna1, Kcna4, Kcnc1, Kcnh3, Kcnt1, Kif21b, Klhdc3, Klhdc8b, Klhl29, Kmt2a, Kpna6, Krt76, Lhfpl4, Lhx6,
Lmbr1l, Lmbrd1, Lmnb1, Lmx1a, Lpgat1, Lrfn2, Macf1, Macroh2a2, Magi1, Map1a, Map2k4, Map3k11, Map3k12, Map3k5, Map3k9, Mapk8ip1, Maz, Mcrip2, Mecr, Med1, Mex3a, Mgat3, Mll2, Mras, Mrfap1,
Mtcp1, Mtfr1l, Mttp, Myb, Myh7b, Myom1, Ncdn, Nectin1, Neurog2, Nf2, Nfe2l1, Nfix, Nol4, Nos1, Nphs1, Nr1d2, Nr6a1, Nrl, Nrn1, Nrp2, Ntrk2, Nudc, Nudt17, Numa1, Numbl,
Odf4, Osbp2, Otx1, Pabir2, Pappa, Peg3, Pfkfb3, Pgpep1l, Phf21a, Pi4k2a, Pigu, Pitx1, Plagl2, Plk2, Plp1, Pold3, Pom121, Popdc1, Ppp1r12c, Ppp1r13b, Ppp2r5e, Proser1, Prpf19, Prrx1, Prx,
Ptpn1, Ptpn14, Rab9, Ralgapb, Rassf8, Rell2, Retreg3, Rfxank, Rgs8, Rhov, Rhox2e, Rhox8, Riiad1, Rmdn1, Rnd1, Rnf145, Rnf169, Rnf214, Rspo3, Rtn1, Rusc2, Satb2, Scamp5, Sclt1, Scn2b,
Sdc4, Sec16b, Sema4c, Septin3, Septin6, Sft2d1, Sh3rf1, Shisa6, Sigmar1, Sit1, Skap2, Skida1, Slc12a6, Slc17a1, Slc17a3, Slc17a7, Slc25a53, Slc32a1, Slc4a10, Slc6a4, Slc7a14, Slc9a6, Smdt1, Snta1, Snx25,
Sox11, Spmip11, Spr, Srf, Srsf1, St3gal3, Stac3, Stat6, Stra8, Supt6, Swi5, Syvn1, Szrd1, Tacr1, Tanc1, Taok1, Tasor, Tbc1d30, Tcap, Tcerg1, Tcf15, Tcf7l2, Tfap4, Tgif2, Thbs1,
Them5, Thsd4, Tln2, Tm4sf20, Tmem151b, Tnip1, Tnpo2, Tnrc6b, Traf3, Treml2, Tril, Tsks, Ttc21a, Ttll4, Tub, Tufm, Ubox5, Upf2, Upp1, Usp12, Usp5, Vamp1, Vps37d, Vsig8, Wnk2,
Xpo7, Zbtb7b, Zbtb7c, Zfhx2, Zfp106, Zfp322a, Zfp646, Zmym4, Zmynd19, Zswim4
